# ACC-MESO-1

Organism: Homo sapiens
Source: Enrichr library DepMap CRISPR GeneDependency CellLines 2023
Set type: genes whose CRISPR knockout reduces the fitness of a cancer cell line
Resource: https://depmap.org/

Genes (371):
AARS2, ABHD17A, ACACA, ACSL3, ACTR5, ADAMTSL4, ADAT2, ADAT3, AGAP9, AK2, ALG10B, ALX3, AMY2A, ANKRD49, ARID5A, ARMC5, ARPP19, ARTN, ASF1B, ASH2L, ATAD2, ATMIN, ATP5MC1, ATP5ME, ATP5MG,
ATP5PF, ATP5PO, ATXN10, B3GAT3, BAP1, BBLN, BCS1L, BICDL2, BLTP2, BMPR1A, BRAT1, BRCA1, BRMS1, C18ORF21, C19orf25, C1QBP, C3orf38, C9orf78, CACNB3, CACYBP, CAMLG, CAND1, CARM1, CCDC137, CCNB1IP1,
CCS, CDC42SE1, CDIN1, CDK6, CDS2, CEP131, CEPT1, CFDP1, CHCHD5, CHD8, CHP1, CHTF18, CHTF8, CIP2A, CIRSR, CITED4, CLDN6, CNN2, CNOT7, COG2, COG4, COG7, COX11, COX6C, COXFA4,
CRYGD, CTDNEP1, CWC25, CXCL2, DARS2, DDN, DHRS13, DICER1, DIDO1, DIPK1A, DNAJB13, DNLZ, DPH1, DPH2, EARS2, EEFSEC, EHBP1L1, EIF5B, ENO1, ENSA, EPC1, ERAL1, EXOC8, EXT2, EXTL2,
EXTL3, FAAH, FAM186B, FAM89B, FARS2, FASN, FBXL12, FERMT2, FGFR1, FOSL1, FOXO3B, FTCD, G6PD, GADD45GIP1, GATAD2A, GATB, GCN1, GET1, GET4, GFM1, GOLGA8N, GOLGA8R, GON4L, GOSR1, GTF3C6,
GTPBP8, H2AC8, H2BC3, H3-3B, H3C1, H3C11, H3C4, HAPLN2, HAPLN4, HAX1, HEATR6, HEXIM1, HJV, HSD17B10, HSD17B12, HSF1, HSPA13, IBA57, ICE2, IDH3A, IGFN1, IMMT, INHBE, INTS10, INTS14,
INTS15, IPO4, ISCA1, ITGAV, ITGB5, JPH4, JUN, KCTD10, KDM8, KIF18B, KIF2C, KLHDC8A, KPNA2, KRTAP5-1, KRTAP5-3, LARP4, LARS2, LENG8, LIG3, LIMD2, LRRC37A2, LRRC37B, LST1, LYSMD1, MARCHF9,
MBTPS2, MDM2, METTL1, METTL17, MGAT1, MIMS1, MIPEP, MPV17L2, MRE11, MRM2, MRPL12, MRPL14, MRPL15, MRPL16, MRPL17, MRPL18, MRPL20, MRPL22, MRPL23, MRPL24, MRPL28, MRPL3, MRPL30, MRPL44, MRPL46,
MRPL47, MRPL48, MRPL50, MRPL58, MRPS15, MRPS17, MRPS18B, MRPS2, MRPS25, MRPS26, MRPS27, MRPS31, MRPS6, MRPS7, MTFMT, MTG1, MTIF2, MUS81, MYBPHL, MZT2A, NAA35, NACA2, NARS2, NASP, NCKAP5L,
NDUFA13, NDUFA2, NDUFA6, NDUFA8, NDUFAF3, NDUFAF4, NDUFB4, NDUFB8, NDUFS1, NDUFS2, NDUFV1, NFKBIE, NFYA, NISCH, NME2, NR2C2AP, NRBF2, NSMCE1, NSUN4, NUTM2A, OR4C46, OR4D9, OR6C6, ORC3, PACS1,
PCED1B, PDCL, PHF12, PITRM1, PLEKHM1, POLE3, POLE4, POLG, POLQ, POLR1G, POM121, PPA2, PPP6R3, PRDM10, PRDX2, PRKAG1, PRORP, PTAR1, PTCD1, PTK2, PTMS, QRSL1, RARS2, RASGRP2, RBM10,
RBM18, RCOR1, RCOR2, RDH5, RELA, RHNO1, RHOA, RRAGC, RTRAF, SCNM1, SCO2, SCYL1, SDHAF2, SEPHS1, SEPSECS, SETD2, SHLD2, SLC25A26, SLC25A28, SLC25A38, SLC35B2, SLC3A2, SLC4A5, SLC7A1, SLMAP,
SMARCA2, SMARCA4, SMS, SNX32, SPAG5, SPATA31A7, SPTSSA, SREBF1, SSBP1, STARD7, SUCLA2, TAF6L, TAFAZZIN, TEAD1, TEAD4, TEFM, TMCO6, TMEM11, TMEM165, TMEM242, TNPO1, TOMM70, TOX4, TPRKB, TRIM46,
TRIP13, TRMT10C, TRMT6, TRMT61A, TRUB2, TUFM, TWF1, TWNK, TXNRD1, UBA5, UBA6, UBB, UBE4B, UFC1, UFL1, UFM1, UNC50, UQCC3, UQCRB, UTP14A, VEZT, VMA21, VPS16, VPS45, VPS52,
VPS54, WARS2, WASHC2C, WDR73, WWTR1, XYLT2, YAP1, YEATS2, YJEFN3, ZBTB39, ZC3H10, ZC3H13, ZFP36L1, ZFP69, ZNF143, ZNF217, ZNF468, ZNF511, ZNF687, ZNF730, ZNRD2
